GOBP_NEGATIVE_REGULATION_OF_CIRCADIAN_SLEEP_WAKE_CYCLE_SLEEP
Mus musculus, MSigDB 2026.2.Mm, GO biological process

negative regulation of circadian sleep/wake cycle, sleep

Exact source: GO:0042321

Members (7):
Ada Adora1 Drd1 Drd2 Ghrl Ptger1 Ptger4
